RFC4
Homo sapiens, Harmonizome dataset Pathway Commons Protein-Protein Interactions

replication factor C (activator 1) 4, 37kDa. The elongation of primed DNA templates by DNA polymerase delta and DNA polymerase epsilon requires the accessory proteins proliferating cell nuclear antigen (PCNA) and replication factor C (RFC). RFC, also named activator 1, is a protein complex consisting of five distinct subunits of 140, 40, 38, 37, and 36 kD. This gene encodes the 37 kD subunit. This subunit forms a core complex with the 36 and 40 kDa subunits. The core complex possesses DNA-dependent ATPase activity, which was found to be stimulated by PCNA in an in vitro system. Alternatively spliced transcript variants encoding the same protein have been reported. [provided by RefSeq, Jul 2008] (NCBI Entrez Gene Database, 5984)

Link: http://www.ncbi.nlm.nih.gov/gene/5984
Set type: interacting protein
Association: protein-protein associations from low-throughput or high-throughput protein-protein interaction data
Measurement: association by data aggregation

Genes (1781):
LARP4B, ANP32B, NUSAP1, TUBA3E, RCN2, POLR3F, PRMT5, RCC2, PRPF8, SMC3, ITSN2, CAVIN1, NUP88, MRPS18C, SRSF11, RPL5, EIF5B, AHSA1, PSMD1, EEFSEC, DDX21, TMOD3, ANAPC1, CMSS1, FARP1,
HSPA1L, RAB10, SMCHD1, CAPNS1, LYPLA1, ABRAXAS2, BCLAF1, YEATS4, RPA1, SF3B2, H1-4, WDR5, EXOSC10, PLRG1, EEF2, HMGB2, VAPA, VPS33B, AURKB, RBM10, TUBGCP3, EPS15, GSDME, RPL17, HNRNPM,
RBM39, INPPL1, LIMS1, EIF2B2, CCNA2, FUS, ABCE1, PCMT1, IRGQ, RUNX1, VMAC, MACROD1, GNB1L, WBP2, PLOD3, TSLIG3A, F7, PRMT1, YY1, VSIG8, UBE2S, POP5, ANAPC7, BAG5, AURKA,
RBM4, ARL2, SMU1, HELLS, THOC2, HNRNPCL1, LIN28B, RPL10, CDC73, POLRMT, MLLT1, GFAP, PPM1D, IK, MDM2, ILF3, SAR1B, DDX3Y, SDHB, NIBAN2, PARVA, MTPN, COPG1, LRPPRC, KDM4A,
HSD17B10, HSPA8, TFAM, KRT24, HSPA4L, POLR2C, CLTA, PSPC1, NUDT1, EIF4H, SNRPG, RPL29, KRT8, NUDT21, SNW1, BRD8, MRE11, GART, CPT1A, MNDA, EXOSC4, UBR3, LAMB1, TUBB4B, YBX1,
NUCLEOLIN, BARD1, NFKB2, FXR2, ATP5F1B, RFC5, RPL26, GSTK1, NEURL4, DSG1, CDK9, METTL13, MAP2K4, SART1, RCN1, EIF3E, ITPK1, UTP18, SHMT2, CANX, CTSG, UCK2, PDIA3, HBE1, SURF6,
IPO7, SRPRB, POLR3H, XPO1, KNL1, EPPK1, DDX5, TTLL12, TSLIG3B, MRPS18B, NAA38, KIF11, MYO1D, DIS3L2, TSLIG2, MSH6, SNRPE, RPL13, HP1BP3, LRWD1, H1-3, NMT1, PPP1CC, MRPL53, MYH4,
MAPRE1, CALM1, ACTR1A, DSG4, SRRM2, RAP1B, CSTF1, PRDX6, REPIN1, UHRF1, TAF9, FOXK1, TUBB6, EIF2S1, TSG101, GMPS, SMARCAL1, MRPS9, H2BC5, P3H1, NCOR2, ABCF3, PNKP, CHEK1, UBA3,
BCL2L2-PABPN1, NRG1, CTNNA1, RUVBL1, POLG, SDAD1, GCC2, UBL5, CTCF, LDHA, RPS6, TGM3, RAP2B, CNTRL, CCDC86, SREK1, CHTF18, MED1, DCTN2, MORF4L1, PUM2, NOP53, DDX56, POLD3, TRMT112,
RAC2, SRSF9, LACTB, S100A8, UBL4A, HBG2, PPA1, FANCC, HNRNPUL2, SF3B3, HNRNPH2, AUH, ZC3H18, ZCCHC8, KRT14, NAE1, TTC21B, DDX39B, RO60, NOP56, MIF, MED12L, TIA1, MARCKSL1, BABAM2,
RACK1, U2SURP, DIMT1, DCTN1, AQR, EXOC7, G3BP2, TUBA4A, ECT2, ALKBH2, CARD10, ZC2HC1A, ARAP1, NCSTN, CAPZA1, ARGLU1, SSB, MAGED2, DNAJB12, DAP3, OXSR1, PML, KARS1, NCBP1, GM2A,
FSCN1, ZNF638, POLR2E, MAD1L1, HSPA4, GSN, MRPL19, EEF1B2, U2AF1, PPIG, LIG3, BUB1, BZW2, EIF4A3, FAU, CRYBG1, SYNCRIP, KRT13, POLR2B, ATG16L1, GPT2, EXOC3, ERC1, SRPK1, KIF27,
NAT10, NR2F2, HNRNPAB, KEAP1, EIF4A2, SEPTIN7, POLR1C, DAZAP1, MAZ, COPG2, DIS3, H3C2, RNF17, MCM3, DIAPH3, FLNC, SRP19, TNRC6B, XRCC1, RPL24, HMGB1, PSMC5, GTPBP1, RPL7A, RPL28,
SOX9, LIN7C, HNF1A, MAP4, DDX18, RFC2, CAVIN3, PLEKHA7, CPSF3, HNRNPU, NUP37, PAK4, APOBEC3C, ANKRD17, PTPN23, DDB2, ESD, VPS35, PRDX2, SNRPF, RBM34, AFG2B, RPL13A, HAUS7, RALY,
MRPS34, GRB2, UBE2Q1, CMAS, RPL10A, ENO1, SMTN, CHERP, IGF2R, ANLN, H1-10, BRD4, PPFIA1, DNAJA3, NUDC, ETV6, YAE1, BRCC3, USP39, KRT75, PFKM, ACO2, H1-2, FKBP4, RNF41,
PICALM, DDX3X, RPUSD3, PCBP1, PEBP1, KIDINS220, RPL10L, TUBGCP2, CRKL, MRPS28, PTBP2, KCTD12, DLST, PSMB1, NIPSNAP1, FASTKD2, CDC20, ATP5F1A, EEF1D, XRCC6, ERLIN1, SNRPD1, PHF3, CAND1, POLR1D,
SLC2A1, LSM12, PGAM5, ALYREF, HSPA9, STAG1, CHMP2A, ACP1, RBMX, DSP, PDHA1, FANCE, GNL3, SSBP1, CCT7, TLN2, ACTC1, MYO18A, SUMO1, TFG, RPL26L1, ATG7, ACSM3, FUBP3, MRPS15,
SEMG2, RPL21, H3-3A, LSM3, GEMIN6, RPS14, FBL, RPS3, USP24, TOP1, GAR1, SSU72, DDX1, THAP11, EML4, ERH, SARS1, PARVB, ARPC3, BTAF1, POLD1, AKR7A2, DYNC1H1, LYPLA2, AFG2A,
EPB41L2, POLR2H, ECSIT, SNX3, HACD3, GNB3, RPS25, CKB, ATP6V1G2, MVP, TGM1, KRT19, C1QBP, LSM1, PKM, SRSF2, XPA, KIF4A, HIP1, CHD8, ADD3, INTS14, PPID, SCAF11, RBM19,
RRP1, CDK4, FTSJ3, GP1BB, RAD1, PSMA4, PMS2, RPL32, VPS41, DOCK1, FOSL1, HERC2, AP1B1, DTYMK, PPRC1, SMC2, EIF2B4, RFX5, HSPA7, INTS3, GLUD1, FLNB, UPF1, H2AC4, FASN,
ATG3, RPL22, MTHFD1, NOC3L, NEFH, SMC1A, EHMT1, AIMP2, DHX36, RBM3, AGL, XAB2, IGF2BP1, MYH7B, PARP4, CAMK2D, NELFCD, PRDX3, ITGA5, BAZ1A, S100A9, WDR36, BAIAP2L1, MCM5, VPS36,
NRIP1, ARID3B, RPL35A, YTHDF2, IQGAP1, ERI1, SYMPK, STAT3, HSPH1, SMARCA2, MZT2B, RAD17, CCT5, NKRF, UBE2NL, PDCD6, EIF3F, TRA2B, PCNT, NCOA3, RPS19, COPS6, CUL3, RPS27, RPL30,
NQO1, KANSL1, TIAL1, G3BP1, GRWD1, GNAS, PRRC2A, SND1, YTHDC2, NPLOC4, EMD, MGMT, EXOC4, HUS1, TIMM13, TRRAP, EPS8L2, DNM1L, TRMT61A, STAT5B, CNBP, NEDD4, NABP2, NSF, NUP214,
GTF2I, CHTF8, SDCBP, KRT6B, EXOSC2, VDAC1, SNRNP40, KRT31, RAC1, DECR1, TAGLN2, GTPBP4, HNRNPDL, SNRPB2, YWHAZ, HEATR1, GOLGB1, RPL35, PURA, ATIC, ASPH, FMR1, HLTF, PUM1, AFAP1,
KRT33B, AP2S1, FOXK2, GNAI3, CLIC1, DNM2, SDHA, POLE, RAD18, DDB1, SRP9, ZC3HC1, HBZ, LYZ, PCNA, FLNA, LSM7, EIF3L, USP48, RBMS1, PRPF6, TRIM25, KANK2, POLR1E, ABCF1,
RING1, SNRPD3, GTF3C4, NOB1, EIF4G1, RPS28, PSMD3, EXOSC3, GNA14, SNAPC4, SPTBN2, CFL1, HNRNPUL1, YARS1, MBD3, SMARCA4, FANCG, EPB41L5, PFKP, RIMS2, HNRNPH1, HADHA, RBM12, RPS12, RXRB,
EIF2AK2, PSMC3, CARM1, UBR4, GOLGA7, STMN1, KRT6A, UBE2M, RAN, ARFGEF2, MATR3, PFN1, NUP93, PECR, TAOK1, DDX17, NDUFAF3, ALDOA, TBC1D2B, COPA, SRRT, TKT, NXF1, TAF5L, EWSR1,
SRSF7, CUL1, KIFBP, MOV10, RPS20, DHX15, CCT6A, INTS13, ACTL6A, COLGALT1, YWHAQ, RPL11, MRPS2, MAGEE2, CSNK1A1, DHX16, FLG2, EIF2D, PPIL1, WIZ, RNF32-DT, PACS1, PRKN, KRT2, PIK3R2,
H2BC1, RFC3, TXN, RPL3, KRT1, ZYX, PSTPIP2, PKN2, ACTG1, POLR3C, SUMO2, PWP1, EMG1, PAICS, HSP90AA2P, BYSL, MYH13, ACADM, MDN1, LARS1, LUC7L, RBM28, ARHGEF1, HKDC1, MDC1,
INTS15, WDR18, NAP1L4, TRA2A, TRIM29, UMPS, RCC1, DDX54, PEG10, PRPF38B, CRCP, TNPO1, CTTN, MTREX, EXOC2, MLH1, PKP3, KIF2C, STK31, CTNND1, AHNAK, DRAP1, EIF3G, RANBP1, PDLIM7,
EIF3H, HDLBP, ELP1, MACF1, CELF2, LARP4, LENG9, DRG1, MRPS22, DDX19B, RBM15, KRT10, SETX, THNSL1, GAPDH, H2BC12, PLEC, WRNIP1, POM121, PHB2, CHD7, ACTA2, MPP2, SNRPD2, DUT,
CLTCL1, SF3A1, ELF2, LAS1L, KRT16, KPNA1, NEDD8, RPS15A, FAN1, RPS4Y1, MYL6, ESR2, MSH3, DNAJC13, HK2, NDC80, RNF2, EPRS1, OPA1, RRP1B, HADHB, PTBP3, POLR3E, ZNF787, TUBB3,
ERCC6L, COPB2, CKAP4, CSTF3, CTPS1, CLP1, RBBP5, TMC1, PPT1, ALDH18A1, PFAS, SHOC2, BID, RPS17, VARS1, HNRNPD, MAP2K3, FN1, N4BP3, HNRNPC, NACA, ERAL1, PRPH, PRP4K, BOLA2,
NDUFS3, UBC, SF3A3, GUCY2F, ATAD3A, CAPN1, UPF2, ATP5ME, RPN1, COPS3, RASAL3, SQSTM1, THYN1, HNRNPF, RUVBL2, SRSF4, TAF12, EEF1A2, POLA1, HNRNPA1, THOC6, THRAP3, GABARAP, MEPCE, DPY30,
AARD, CDC16, MACROH2A1, DNAJC9, HNRNPH3, ATP5F1C, MICU1, CSDE1, GANAB, HNRNPA2B1, RPS21, KHDRBS1, MPHOSPH10, TF, ALDH3A2, RPL18, PDCD10, EP400, ACLY, RNASE3, NAPA, COL17A1, RBM14, NUP155, STRAP,
IMMT, RPL23A, LGALS3BP, POLB, SNRNP200, EHD4, MRTO4, LSM14B, ORC2, COBLL1, CCT4, NEBL, ANKFY1, RPS13, FAF1, PRKCI, NOP2, PELP1, ATP5MF, DKC1, EHD1, VPS51, SCAP, ATP6AP2, METTL17,
PSMC2, PSMB2, LUC7L2, HIRA, TRIM28, LDLRAP1, PRKAG1, KYAT3, DHX9, ANXA1, AK2, PEG3, JUP, UIMC1, PRPF19, HMGB3, CCNT1, QKI, GTPBP10, MPG, INTS12, ATG4B, VCL, SEPTIN9, FARSB,
WDR62, IFI16, PUS7, PTCD3, RPL37, FKBP3, XRN2, BCL7C, RBM4B, HPSE, HBA2, POLR1A, SMARCE1, H1-0, SLC25A3, WDR33, MAP2K2, NONO, PFDN2, C19orf53, RPL38, CHLSN, EIF2B3, FERMT3, THAP1,
MTHFD1L, ILF2, TMEM109, SNUPN, IPO5, MCM2, GTF3C2, RPL27A, EXOC1, ENO2, CNOT10, EXOSC8, RECQL, MAP1S, POLR3D, MRPS31, PPIA, HNRNPR, ANAPC2, MIDEAS, MTDH, RGPD6, ZSWIM9, SLC1A3, ANXA2,
ATAD3B, LRRC40, KRT82, POLR1G, NCAPH, TWF1, UBAP2L, LIN7A, PNN, DDX19A, MSH2, RPL27, CNOT12, RPS29, RPL36, VAMP8, YWHAG, HSPB1, BRIX1, CIRBP, PMVK, PMS1, ATF2, RPS26, HSP90AB1,
DSCC1, CDK3, ALB, PPP3CB, LANCL1, EXOSC9, DIDO1, SYNE1, ZC3H15, ELAVL1, PSMD9, MRPS14, SNRPA, NOLC1, SNRPA1, PTBP1, MYC, EXOSC5, LSM2, RPS4Y2, MGME1, ZFP91, USO1, PPP2R1A, RPLP2,
UBA52, MARK3, TYMS, NDUFS2, TBC1D15, MRPL11, DR1, EFTUD2, POU2F1, PRKDC, HMGA1, ATR, PI4KA, CORO1C, GARS1, ADD1, NFKB1, SUPV3L1, GPI, SMC4, EIF3K, RPS9, RBM27, AARS1, HES1,
SNX12, MRPS35, DECR2, RAVER1, VASP, KPNA2, SNRNP70, APBA2, H2BC21, CDKN2AIP, HEXIM2, MAP2K7, INTS8, SFPQ, MAX, MAP7D1, XRCC5, BUD31, AAK1, ACTR3, RNASEH1, PBXIP1, TRMT1L, SCAF8, EIF4G2,
SRP54, SSR4, SUB1, CTSD, FHOD1, TTBK2, POLR3B, MTA3, SIN3A, EIF2A, YWHAB, LRRC47, PLK1, CSNK2B, SUN2, WDR48, HSPA1B, CHD3, TRUB1, SNX2, IPO9, CAD, CELF1, EEF1A1, SMARCC1,
RPS2, PSMD7, CBL, KMT2D, FERMT1, SMARCA5, HNRNPK, PWP2, KRT5, EIF3A, PYCR1, FIP1L1, AKAP8, SEC23B, MAP7, FANCB, DPF2, SCYL2, PELO, MLKL, NEK9, TUT4, PPIH, UBB, OLA1,
LARP1, SFN, RBM17, CHCHD1, CSTA, PTPN11, CLTC, STBD1, RANGAP1, TRAP1, ETF1, SF1, LMO7, RBPJ, STAU1, LMNA, VRK1, CASK, SRP68, EIF4B, MYO15B, MELK, MBNL1, CD2AP, DEPDC7,
NDUFA2, RPL6, AZGP1, KRT77, TTC9C, NAP1L1, PFKL, UBE2T, GTF3C1, CPSF2, BLVRB, CCT2, POLD2, NACC1, RPL12, STIP1, SPTAN1, RAB11FIP5, COIL, ACSM2B, CPNE1, VPS33A, TAF15, HNRNPLL, RPS24,
LSM14A, FXR1, CPSF1, PSMD13, KIF2A, RPL15, H2BC12L, ADNP, RPP30, GTF3C5, EXOC5, KRT78, EPB41L3, DNAJB11, FUBP1, PYGL, PRDX1, TOMM34, CHCHD3, NR2F6, CHTOP, SF3B4, RAD50, HSPA5, H2BC13,
HIC2, STRBP, NF1, KRT35, MTA2, INTS6, POLDIP3, AIMP1, HSPE1, TCP1, PRAME, API5, H2BC7, RPS4X, POLG2, NOTCH1, WDR77, RBM42, RPL36A, ANXA7, RPL19, PPP1CB, RPL34, CAPG, ARCN1,
RIF1, CPSF6, TANC2, FHL2, TUBGCP4, AGO1, HUWE1, H1-5, RTRAF, PAFAH1B3, SSR1, MCCC2, CKAP5, HDAC1, CCNB1, CNOT3, NFIC, H4C6, PNO1, PSMC4, RPS10, SMARCB1, RFX1, SMARCD1, RPS7,
SUPT5H, RBM7, PFN2, CHMP4B, NUP188, ZNF512B, RPL31, RPL8, LYAR, ERP44, TMPO, IST1, NBR1, SRP14, GTF2B, CDC42, PDF, AFDN, SPTBN1, ENAH, CBX3, RARA, ZNF326, PDIA6, TPR,
EPN1, POLR3A, PARP1, TSN, SF3A2, HSP90B1, HSP90AA1, SMN2, DYNC1LI2, KLF16, ATRX, HBG1, BMS1, SRI, CAMSAP3, INTS1, NAA15, KPNB1, HYOU1, BUD23, CYC1, SGPL1, CALR, RPL18A, PES1,
HSPD1, ACTR2, PHB1, CAPZB, ADAMTSL4, PIK3R4, ZNF770, IGHG1, RPS16, BUB3, TSR1, MYO1A, CLASP1, CDK1, SUGT1, SRP72, EIF3C, EIF4E, NR2C2, ACAT1, PRPF3, CPSF7, MCM7, CCT3, KDM1A,
SART3, LONP1, RIOK1, SPATS2L, SMARCC2, TCF12, PAK1, YWHAE, WNK4, ANK2, FECH, DDX39A, SMARCAD1, ACTB, NFAT5, ESYT1, TLN1, PAXIP1, KIF21A, ATXN2L, ZBTB7C, SSRP1, MCM4, FLOT1, PSMD12,
ABRAXAS1, EEF1G, USP10, DDX42, SRSF3, DBR1, SH3BP4, TUBB1, XPO5, VIM, MYLK2, PIN1, COPS5, MARS1, POGZ, EIF3B, YBX3, ARID1A, EDC4, NIPBL, TUFM, ARF5, INTS10, RTCB, CTSH,
FANCD2, UCHL3, TARS1, RNF130, AP2A1, PDCD6IP, SHC1, HNRNPA0, NUP107, ZFR, RBBP4, STK24, TUBA1C, RPS18, LSM6, SRSF5, COPS2, RPS27L, ASF1A, DHX30, DIAPH1, YWHAH, RPS8, CNOT1, SLC25A5,
DNMT1, MYO1C, HNRNPA3, VCAM1, GABARAPL2, ARFIP1, HSPA6, PDXK, PURB, DDX6, HIP1R, LGALS1, MDH2, AP2M1, KRT85, BRD2, NTPCR, NFATC2IP, DNAJC7, RBBP7, YES1, ANXA11, DBN1, ATM, IGF2BP2,
DDX23, RRP12, AAMP, PRCC, GLRX3, TTN, PSMC1, A1CF, TBL2, PSMD2, NOA1, SNRNP27, AZU1, H3-4, RBM26, GATAD2B, DMAP1, USP7, QPCTL, HMGA2, MAP1B, CSK, GALK1, PARP2, ANKHD1,
BZW1, GPS2, APTX, NSUN5, RPL36AL, ZC3H4, WAPL, DYNC1LI1, MYH7, SHROOM3, SEC23A, PPP1R10, RPS3A, RPS23, NUP153, CYCS, CDK12, SYK, DDX41, PSME3, EIF3I, FANCI, RPL14, S100A7, PLOD1,
PNPLA6, DNAJA1, NCAPD2, CCDC59, QARS, GSPT1, PSMD11, SYTL4, SET, TCERG1, TCEANC2, UCHL5, POLR2A, KRT71, STAG2, VCP, LRRC1, NOP9, EIF4A1, CWC15, PIP, DUS3L, ILK, SRSF1, RPS6KB2,
COASY, EIF2S2, ATAD5, KCNAB2, TUBB, KRT3, FANCL, RPL4, C8orf33, RARS2, PPP1CA, HSPA12A, SLIRP, CDC27, GPATCH4, RAB35, DOCK8, MYH14, CGN, GPC6, UNC80, DDOST, FOXP1, PCF11, CDYL,
PABPC4, MED16, FANCF, TPX2, SERBP1, THOC1, STON2, PRDX4, SEC31A, SPEN, FLII, SF3B1, RPL7, CHD4, PTGES3, STAB1, PPP2R1B, DOK1, SRRM1, RNMT, GEMIN5, FANCA, RPS11, MEMO1, ECI2,
DARS1, RCBTB1, BUB1B, PKP1, PAIP2, UBN1, PSMA1, VTA1, TOX4, EIF2S3, SATB1, U2AF2, EXOSC6, DGAT2L7P, RBMXL2, GUF1, ORC3, DOCK5, SERPINB3, TRIM45, IARS1, KHSRP, SRSF10, TMEM160, LRRC15,
MED4, HSD17B4, DHX8, MAPK1, NSUN2, CCAR1, KRT76, PABPC1, APBB1IP, XPO6, ZRANB2, ELF1, SFI1, ERBIN, RAD9A, BANF1, CLINT1, TOP2A, CGGBP1, ADIPOR1, PCBP2, PRRC2C, CDC5L, BRD7, LRRC59,
RAD21, CAPRIN1, APRT, GTF2E2, NCOR1, LIMA1, MED12, HDAC2, TRIP12, UBE2N, MRPS27, EIF3M, RBMS2, RACGAP1, CPSF4, TBL1XR1, KIFC1, GCN1, YLPM1, AP3B1, MYH9, NDUFS1, MSI2, CDC23, NOM1,
FAAP100, SEC24C, MED17, CHD1L, TRIP13, RPLP1, TTK, ERCC1, ARG1, DOK7, COPB1, RPS5, HEXIM1, DOCK2, SPOUT1, PSMD6, TSR2, AGO2, NUP210, KRT6C, HDGF, GTF3C3, STOM, MRPL43, TP53,
TRMT6, EIF3D, PRPF4, MORF4L2, MPO, C18orf32, PNP, DDX50, EBNA1BP2, EXOSC1, SEH1L, KTI12, GULP1, CACYBP, RPAP2, FTO, BCAS2, UNC45A, SENP3, NELFB, RPS6KA4, MYBBP1A, NUF2, RBM45, GSTP1,
RPA2, DDX46, DNAJC10, CCT8, DDX24, TRIM21, ACTBL2, SRM, ARHGEF2, RANBP2, GATAD2A, S100A10, FYTTD1, GEMIN4, RPL23, PSMC6, CDSN, PABPN1, SDF2L1, RPTN, CBFB, RFC1, PHLDB2, RCOR1, RPA3,
PCM1, TFPI, TMEM214, PHF5A, MARCKS, RAE1, ARF4, CPNE3, EXOSC7, NPM1, APOE, HBS1L, HTATSF1, RSL1D1, KRT9, ZC3HAV1, MARK2, MOGS, ESR1, PRPF31, CENPV, IGF2BP3, ACIN1, NCAPG, LMNB1,
KRT80, DOK6, ACTN4, SCRIB, IMPDH2, PBRM1, LAD1, RPSA, ROCK2, VAPB, PUF60, NRDC, FAM120A, POLR2D, RARS1, PRPF40A, DDX47, SEC31B, HNRNPL, TARDBP, NIPSNAP2, MKI67, FEN1, VDAC2, SNRPB,
SPI1, KCNAB1, USP20, TDRD5, TUBG1, SUPT16H, RANBP6, NBN, SNRPC, P4HB, SRSF6, CSE1L, ETV3, EPS15L1, RPLP0, BLM, MRPS7, CTSA, MRPS23, BABAM1, PHGDH, PSMA7, TNFAIP2, PSIP1, SSUH2,
SERPINH1, UBA5, SOX15, EHHADH, RBM22, ARID3A
